# graft vs host disease; leukemia; leukemia, myeloid; myeloid leukemia; neoplasm recurrence, local

Organism: Homo sapiens
Source: Harmonizome dataset GAD Gene-Disease Associations
Set type: disease
Association: gene-disease associations curated from genetic association studies
Measurement: genetic association by data aggregation from genome-wide association and other genetic association studies

disease cluster belonging to disease group cancer (Genetic Association Database)

Genes (17):
- HLA-A (major histocompatibility complex, class I, A)
- HLA-B (major histocompatibility complex, class I, B)
- HLA-C (major histocompatibility complex, class I, C)
- HLA-DRB1 (major histocompatibility complex, class II, DR beta 1)
- KIR2DL1 (killer cell immunoglobulin like receptor, two Ig domains and long cytoplasmic tail 1)
- KIR2DL2 (killer cell immunoglobulin like receptor, two Ig domains and long cytoplasmic tail 2)
- KIR2DL3 (killer cell immunoglobulin like receptor, two Ig domains and long cytoplasmic tail 3)
- KIR2DL4 (killer cell immunoglobulin like receptor, two Ig domains and long cytoplasmic tail 4)
- KIR2DL5A (killer cell immunoglobulin like receptor, two Ig domains and long cytoplasmic tail 5A)
- KIR2DS1 (killer cell immunoglobulin like receptor, two Ig domains and short cytoplasmic tail 1)
- KIR2DS2 (killer cell immunoglobulin like receptor, two Ig domains and short cytoplasmic tail 2)
- KIR2DS3 (killer cell immunoglobulin like receptor, two Ig domains and short cytoplasmic tail 3)
- KIR2DS4 (killer cell immunoglobulin like receptor, two Ig domains and short cytoplasmic tail 4 (gene/pseudogene))
- KIR2DS5 (killer cell immunoglobulin like receptor, two Ig domains and short cytoplasmic tail 5)
- KIR3DL2 (killer cell immunoglobulin like receptor, three Ig domains and long cytoplasmic tail 2)
- KIR3DL3 (killer cell immunoglobulin like receptor, three Ig domains and long cytoplasmic tail 3)
- KIR3DS1 (killer cell immunoglobulin like receptor, three Ig domains and short cytoplasmic tail 1)
